presynapse organization
Homo sapiens, miEAA, miRPathDB GO Biological process mature

microRNAs (6):
hsa-miR-141-3p, hsa-miR-152-3p, hsa-miR-200c-3p, hsa-miR-3201, hsa-miR-429, hsa-miR-4791
